Organism: Homo sapiens
Source: DisGeNET, all sources
Class: Laboratory Procedure

Score 0.1 to 0.3 (160):
ABCA1, ADCY9, ACAN, APOE, BCKDHB, BDNF, CALCR, CALU, SERPINH1, CCK, CDH12, CTBP2, DGKG, DNMT3A, EEF1G, EFNA5, ETV5, EYA1, EYA2, EFEMP1, FHIT, FOXO3, GIPR, GNA12, GNAT2,
HIP1, HLA-DQB1, HLA-DRA, HLA-DRB1, HOXA11, HOXC4, HOXC6, ITGB8, ITIH1, KCNQ1, LOXL1, LTBP1, MEF2C, MEIS1, MKLN1, MYO1F, NDUFS4, NPR3, NUCB2, PRKN, PBX2, PEPD, PML, MAP2K5, RASA2,
SKI, TBX15, TCF7L2, TFAP2B, TGFB2, TLE3, WNT2B, MLLT10, SSPN, GDF5, H2BC7, NCOA1, BAZ1B, TRIP11, NRXN3, AKAP6, CIRSR, TRIM66, WARS2, CELF1, HCP5, MTMR11, DNAJB4, MRAS, COBLL1,
GANAB, ZC3H4, DPY19L1, CRTC1, ATP13A2, RYBP, MTCH2, LMOD1, ANAPC13, SH2B1, SIPA1L1, CNTNAP2, DNM3, GALNT8, HP1BP3, TNNI3K, PLCE1, KLF13, GIPC2, GATAD2A, BLTP3A, PBRM1, UQCC1, VPS53, LRRC36,
CCDC91, ZMIZ1, ADAMTSL3, ADGRG6, ZNF462, EXOC4, SLC39A8, NSD1, HHIP, FNDC3B, FBXL17, FTO, TOP6BL, ATAD5, CCDC92, CMIP, OR2W2P, CALN1, GPR61, ZNRF3, RSPO3, CABLES1, TSEN15, ANKRD22, DIS3L2,
AMZ1, LINGO2, DNAH10, JAZF1, ZBTB38, CADM2, MMS22L, NEGR1, H2AC9P, SBK1, LIN28B, LINC01122, MIR196A2, TAFA1, LINC01720, DTX2P1-UPK3BP1-PMS2P11, BDNF-AS, MIR9-2HG, HHIP-AS1, TDRG1, LIN28B-AS1, ZSCAN16-AS1, TMEM161B-DT, ADAMTS9-AS2, ARHGEF26-AS1,
FPGT-TNNI3K, LINC01505, LINC01470, LINC02240, C5orf67, SMIM15-AS1, TSBP1-AS1, MEF2C-AS1, LINC02210-CRHR1, TMEM252-DT

Disease: Physical Activity Measurement
UMLS: C4049938
